Organism: Nakaseomyces glabratus CBS 138
Source: Gene Ontology annotations
Aspect: cellular component
Evidence codes: IDA direct assay

Genes annotated directly (23):
- ADH1 (alcohol dehydrogenase ADH1): located in, IDA PMID:31269895
- AHP1 (thioredoxin peroxidase AHP1): located in, IDA PMID:31269895
- BAT2 (branched-chain-amino-acid transaminase BAT2): located in, IDA PMID:31269895
- CAGL0K03289g: located in, IDA PMID:31269895
- ENO1 (phosphopyruvate hydratase ENO1): located in, IDA PMID:31269895
- EPA1 (EPA1): located in, IDA PMID:18394144; IDA PMID:22225518
- EPA6 (EPA6): located in, IDA PMID:18394144
- FBA1 (fructose-bisphosphate aldolase FBA1): located in, IDA PMID:31269895
- GND1 (phosphogluconate dehydrogenase (decarboxylating) GND1): located in, IDA PMID:31269895
- GPM1 (phosphoglycerate mutase GPM1): located in, IDA PMID:31269895
- IPP1 (inorganic diphosphatase IPP1): located in, IDA PMID:31269895
- PCK1 (phosphoenolpyruvate carboxykinase PCK1): located in, IDA PMID:31269895
- PDC1 (indolepyruvate decarboxylase 1): located in, IDA PMID:31269895
- PGI1 (glucose-6-phosphate isomerase): located in, IDA PMID:31269895
- PGK1 (phosphoglycerate kinase): located in, IDA PMID:31269895
- PMU1 (PMU1): located in, IDA PMID:31269895
- PMU2 (phosphoglycerate mutase family protein): located in, IDA PMID:31269895
- PYK1: located in, IDA PMID:31269895
- TAL1 (sedoheptulose-7-phosphate:D-glyceraldehyde-3-phosphate transaldolase TAL1): located in, IDA PMID:31269895
- TDH3 (glyceraldehyde-3-phosphate dehydrogenase (phosphorylating) TDH3): located in, IDA PMID:31269895
- TIR3 (Tir3p): located in, IDA PMID:25463012
- TKL1 (transketolase TKL1): located in, IDA PMID:31269895
- TPI1 (triose-phosphate isomerase TPI1): located in, IDA PMID:31269895

GO term: cell surface
The external part of the cell wall and/or plasma membrane.
Identifier: GO:0009986
Synonyms: cell associated; cell bound
Parent terms: is a cellular anatomical structure
